Set: NR1H2::RXRA
Species: Homo sapiens
Database: Harmonizome dataset JASPAR Predicted Human Transcription Factor Targets 2025
Link: https://jaspar.elixir.no/matrix/MA0115.1
Set type: transcription factor
Association: target gene-transcription factor associations predicted using known transcription factor binding site motifs
Measurement: association by computational motif search

Genes (2500):
SLC39A13-AS1, TSPY10, H4C15, H3C7, SLC38A1, PRR20E, MYZAP, BAAT, POLRMT, RANBP17, PRR23D2, CHMP1A, SPATA33, SLPI, TMEM123, KYNU, TRIM6-TRIM34, USP37, ODF1, SYNGAP1, GALNT3, POTEB3, NLRP4, METTL14, TSHB,
UQCRB, SFTPA2, TFPI, EMC10, SERPINB8, IL25, PM20D1, COL1A2, ITLN1, GNPDA1, TAS2R40, NAIP, TEX261, CACNA1C, ALDH6A1, SYCE3, RGL4, CCDC172, CT45A10, ABT1, GUCA1ANB-GUCA1A, GJB4, MESD, TYW1B, AREG,
PPP1R16B, PINX1, SYNGR4, TMEM143, LIF, BRD8, CKMT1A, CKMT1B, AGXT, SBNO2, OR4F29, OR4F21, OR4F16, C4B, NAA15, C4A, APOA1, CYYR1, SEC14L3, CNOT9, CLEC4F, SLAMF7, RAB26, OR10AD1, GABRA6,
LAYN, RASSF3, GALP, DERL1, SMAD4, LGALS14, GOLGA2, TTI1, RPRD1B, PYGO2, TACR2, ERICH4, ZNF816-ZNF321P, ZNF816, TMOD3, SOFU1, PDGFC, SLC38A6, TRMT5, KATNA1, SLC30A4, GDNF, SPINT4, H2AC11, CROCC2,
TRIM49D2, ZNF474, OR8K5, RNF4, OLFM4, CYCS, TIA1, ZNF475, ZNF331, LIN52, TMEM81, MRPL42, OR13A1, PCCB, FMO4, NRP1, PEX12, AWAT1, PROX2, SERPINB1, VWA2, SPINK1, CAPZA2, PAPPA, GLT6D1,
ZEB2, CCR9, PSMB3, SPANXA2, CPLX4, CFH, NFYC, TTLL10, ZNF395, EIF2AK3, TNNI3, KLHL10, ANKRD45, PNKD, CALB1, MYOF, CABLES1, MIX23, TLR10, TANK, SCG5, UTS2, ZNF606-AS1, CT45A8, VTA1,
OR52D1, ZNF708, CCDC148, OR4C5, MGAT4A, ATP5PO, COPS4, SIRT7, MUC7, JTB, PRKCA, ITFG2, CRIPT, U2AF1L4, PSENEN, SFT2D3, TCEAL1, UNC45B, FANCD2, TMEM259, TPRN, ARMCX5-GPRASP2, DUSP22, SLC18A1, NEXN,
ANKS4B, PRKG2, OR11H6, OR10K2, RHAG, SPAG16, IL17F, TARP, ZNF574, ELMO2, ARHGAP29, NT5DC1, OR56A5, UGT2B17, TCHH, ZCCHC3, RMND5A, PCDHB7, GNRHR, KIF20A, TUBAL3, NECAB3, TMED7-TICAM2, CEACAM19, TOPBP1,
LDB2, PSORS1C2, SYNDIG1, RBM42, AMT, IFI27, LTBR, CAMK4, SAMTOR, SEC22B, TEX36, ADM, TBCEL, SYS1, LINC02854, HEATR5B, CRELD2, SLC16A9, NCF4, RIPPLY1, OR2AG1, KATNB1, OR1N2, TMEM205, TSPAN32,
OR52K2, IGF2, CDRT15L2, GDPD4, CFAP65, ADH6, MYRFL, SLC23A1, LAMA2, RNF43, NFKBIZ, CMTR2, CLRN1, LY6E, DYDC2, SLC29A3, SSR4, CD5L, SKAP1, H2BC4, ANP32B, DIDO1, GPATCH11, NDUFA5, VIRMA,
FAM240B, GTF2H2C, DMAC2, TM2D1, FASTKD5, LDLR, ACADM, PRMT9, CD5, MED12L, MED27, FMC1-LUC7L2, TSPY8, TSPY4, OR2V2, TSPY9, MOGAT2, TRPV4, PARVB, OR2A4, KRT36, TRAPPC8, SH3BGRL, ZNF396, UGT2A2,
ARMC5, PROC, DLST, UTP11, LRRC43, OR10G2, ROMO1, RBM7, PDCD1, RPIA, FCRL5, HSD3B1, TTC36, C1QTNF9B, TRMU, APOC3, ROM1, WDR26, IFNL3, ITGAX, VWA3B, GBA3, PGAP3, NDRG4, ATP5PB,
RDH16, IDS, KLK14, PCGF2, SPANXN1, DAZ3, DAZ1, IGFN1, SEC24A, CITED1, FFAR4, ALDH3B2, ATAT1, GAGE12B, GUCY2D, TMPRSS13, WNT5B, TET2, PRPF18, SCAF1, SPRR2E, NEMF, TM4SF4, TAGLN2, HDAC8,
KRT7, CAPN11, IMPG2, GNAO1, DEFB121, FBXL22, KCNH8, SELENOP, WAS, TCEAL6, PPIAL4E, PTGES3L-AARSD1, PTGES3L, RUNDC1, TLR1, CLDN23, BRIP1, FOXR1, AP5S1, PMPCB, UBXN10, SLC25A2, EHHADH, WNK2, HAO2,
RPL37, NDUFB1, CPSF2, MGARP, PKHD1, IPO5, C1QTNF9, DHCR7, LPP, RBM23, ZKSCAN2, TMEM207, POSTN, MYH8, NSG2, NMBR, PDZRN4, GADL1, ENAM, MAP3K13, ISCA2, RNF128, CALN1, PKP4, PON3,
TXNL1, WBP1L, DYNLT5, FBF1, EEF1AKMT3, CABLES2, PPP1R14D, TBPL2, TINAG, MMAA, ENTPD1, FABP1, PSME1, LHFPL5, LARGE2, SERPINC1, GLRX2, HUS1, CRISP1, OR4Q3, NIBAN3, SYNPO2, MFSD6L, GKAP1, USP1,
NCOA2, SCLY, S1PR4, TECRL, CEP152, TEX44, GALNT5, OR13C5, ZNF85, OR11H1, LNX1, SMOC2, SAP30BP, DNAJB9, EPC1, MDH1, THAP5, RECQL5, PNPLA8, PSMB8, DEFB107B, OR13C2, GPR15LG, STEAP3, BET1,
IFNA8, GOLGA6L2, GOLGA8K, SEC24C, OR11H2, TMEM202, IER3, REG3G, ZSWIM2, HIVEP2, TNFRSF11B, HAO1, UBE2G2, BAZ2B, STRA8, LIPF, SLC4A2, CLRN2, TMEM139, ZNRD2, RASGRP3, MPG, SLC5A8, PIGF, MRPL36,
SLC7A11, MRPL15, ODAM, NLRP6, SNRPA, RNF144B, SLC4A3, RNF138, SH2B3, SUCLG1, CHST4, HDAC6, OPN1SW, LRP10, STMN2, PSMB7, GTPBP8, ANTXR1, LPIN3, EFCAB5, ALG12, ADGRV1, OAZ3, ZMAT1, MBNL2,
IL9, MPC1L, FCMR, EDARADD, LLGL1, MGST2, ASF1A, WIPI1, PGAP4, SPATA1, CD79A, PCDHGA3, DQX1, ARIH1, CHRDL2, NOD1, COX20, RNASEH1, JDP2, PLXNB3, CCNT1, L2HGDH, MINDY1, PRUNE1, CCL15,
PRIMPOL, GLT1D1, TNR, MYO16, GABPA, OR9G9, KCTD17, GOLGA6D, GOLGA6B, ZNF891, AKR1C4, UHMK1, ZNF10, RAB3D, FAM234B, BTN2A2, CMTM8, PPP1R2, CCIN, OR5B3, BAG3, CEACAM21, SNX13, ID1, GOLGA6L7,
SP2, RILPL2, NSA2, CYSLTR2, SS18, SMAP1, RBBP9, LYRM7, NTF3, N4BP1, CHAMP1, GOLGA1, APCS, UGT2B7, CATSPERB, SLA2, F9, FAM221B, UCN, SYCP2, MMAB, LGALS16, DPM3, CPZ, EIF4G2,
SLC35G5, ZNF90, RPF1, VPS33B, DOK1, SPEM1, PANK2, AOPEP, DDI2, HSPE1-MOB4, PRSS56, HSPE1, CLPTM1, CCNB3, DHDH, SHC1, DNAJC30, UFD1, BUD23, MTPAP, ZNF675, PGAP1, LRRC55, SNCA, ADAP2,
TEFM, CCL14, OR56A4, AURKA, LARP1B, CSTF1, TAS2R13, ZNF101, IFITM2, PPFIA4, ENTPD5, RETNLB, CERS4, APOL6, KRT26, ENPP6, DNMT3L, BBOF1, TIGD1, SLC13A1, ZNF135, PPAN-P2RY11, SETMAR, EIF4E2, FBXL15,
BFSP2, B3GNT2, ZNF572, GBP4, IRAG2, COQ8A, DENND10, OR2T34, GSTA1, ZCCHC17, SNRNP40, TMEM45B, OR6B2, TRUB1, RPL27A, TRIM66, UBTFL1, CEACAM5, BLTP3B, ALDH1L1, ADAMTS14, SAXO2, RERG, RSPH4A, EFL1,
B3GLCT, CILK1, GOLGA6L24, GOLGA6L26, SAFB, RGS1, BUD13, FITM2, ASCL5, PMEL, MITF, EPAS1, TOP1MT, ZNF441, SEMA4B, ROPN1B, SARS1, RFLNB, LPCAT3, KRTAP3-3, ALDH5A1, PMP2, SCP2D1, SLC22A5, VPS39,
KHNYN, GDF3, METTL6, ABI2, PCDHGA5, ETNPPL, TMEM52B, PARP3, COX7A2, SLAMF8, RPL39L, ARMH4, YWHAQ, OR1E2, LMTK2, KRTAP5-3, CTTNBP2, SLC22A14, TMPRSS2, CFAP73, POM121L12, SHBG, ANGPTL1, PRDM2, FAM3C,
CNTRL, HPGDS, AGAP9, PCDHGB1, LACTB, LPL, ZNF562, UNC45A, LILRB1, ZNF570, BHLHA9, ARID1B, PLAAT4, USF3, FAM90A24, INSL4, CHST11, USHBP1, OR51G1, NELL2, AASDHPPT, CP, SEM1, PITPNC1, TRIM26,
LANCL1, BHMT2, SLC39A5, SUOX, GOLGA6L10, CFAP210, MEIOC, OR2T35, TBC1D19, RNLS, MZT2B, ERICH2, RBM3, ZNF491, TAS2R31, PCDHA2, LIX1, OR5AU1, CUBN, AKR1C1, TES, UNC13B, TINAGL1, VDAC2, GRK2,
WDR72, MMP8, S100A9, SRP19, CCR3, BDKRB1, RBM33-DT, FLVCR1, FBXL5, ZBED11, UGT1A3, RBBP6, TAS2R9, MBD4, NPIPB8, PLA2G4E, ACKR4, STOML3, OR4C45, OTUD6B, CUTA, PALLD, MICOS10, PRDM9, CASP12,
BIRC6, CCDC146, UGT1A9, PDE6C, RRN3, CRYAB, TAC3, CNPY1, TMEM109, ASB17, CATSPER2, TOP3B, FBXW12, LZTS1, SDCBP2, IFNA10, GOLGA8B, ANKFY1, SLN, KLRG1, STT3B, ZMYND12, PPCS, COX11, ATF7,
CCDC141, SPANXB1, STXBP4, LAIR1, MYF6, SMYD5, OR6B1, NRXN3, GALR2, SPINK13, YY1, MUSK, APOA2, FIGN, MOCOS, GLRB, RAB5C, LDLRAD4, PDE8B, CCDC86, PTTG2, PEX6, ALPL, GRIA4, GML,
SLC24A5, OR11G2, SULT1C4, DCAF13, KRTAP12-3, FAM229B, TNS4, TUBE1, CFAP43, TBC1D7, AHCYL2, IFNA17, SLC4A4, DYNLL2, ARR3, PPP1R12C, SLC38A10, ZNF664, MOV10, ACTG1, MINDY2, GAS2L1, SPATA9, STAMBPL1, LPAR6,
EIF3I, HIGD1C, OR8S1, CCDC33, ZNF883, NUDT7, CXXC1, EPS8L3, ARHGAP6, TLR6, BDP1, ATP5F1B, TRIML2, CCDC70, LGALS13, IP6K2, ZNF701, ZMYND15, OR2G6, HADHB, UGT1A7, IL11RA, MSX1, AP3B1, SAMD10,
TTR, OS9, SPACA7, SMIM8, APOA4, LUC7L2, OR4N4, IRF1, SH3TC2, DDX3Y, VDAC3, PRR14L, OR4N4C, CIMAP2, GABBR1, SPATA12, PRSS58, RAB13, SPINK2, PPARG, GRAMD2B, SPICP3, EIF5AL1, CRYBA1, APOF,
UBAP2L, BLOC1S5, ARSH, PDE4DIP, ZNF320, NQO1, MBD6, STK24, WDR64, HERC2, APELA, PREX2, DUSP28, HSPB3, REEP4, MMP13, SESN3, SLC9A4, ZNG1F, CRCP, RMND1, BUB1, NDUFB8, PARM1, OR4K3,
CETN3, DCPH1, CDC42EP1, BCL2L2, PLSCR5, TM9SF2, SLC24A4, WFDC13, FBN2, PARP14, ZNF792, SACM1L, IFNA14, EFCAB10, RAB27A, OR8B4, PTHLH, NDUFB6, XTBD1, MAGEB5, PIGBOS1, ACP3, DUSP29, ZNG1B, NPEPL1,
IGFL1, AGPAT1, RNF5, ATXN7, HYAL4, SLC9A8, MYOT, TSBP1, PCSK9, TAC4, UGT2B15, ZBBX, S100A4, S100A3, CCDC61, TUBA3E, FAM162A, TP63, ZC3H12B, ZC4H2, RDH14, PUF60, MRS2, F8, OR2T2,
SDR39U1, ANKRD50, AP2B1, SNW1, RFX3, REC8, PADI1, KCNMB3, PCDHGB3, TNFRSF19, ELOVL3, PTPMT1, ZFP91, NAT14, DGKB, NME4, CELF1, NDUFS3, CT45A7, SAMD7, IFI44, JMY, GATB, ETFB, SENP8,
TNFSF18, DMGDH, UGT2A3, NPC2, NADSYN1, GANC, TEX101, HSPA2, ZNF561, SLC43A3, EIF5, AIFM2, MCM10, PNPLA7, KIFBP, G6PC2, CYP27B1, PCDHA5, NT5C3B, GPR34, LRRC51, OR1S1, FAM193A, SLC10A5, TRIM49,
TRIQK, DCST2, DCST1, EXOC6, UXT, SCG2, FGFRL1, STXBP6, CNIH1, CBARP, MOBP, HNRNPCL4, WNT16, RAPGEF6, TG, ANTXR2, BCOR, MAGEA11, SGCZ, ZRSR2, RARB, ADAMTS3, KRTAP5-7, LRRC66, MTRF1,
KRTAP16-1, SPRR1A, NAGK, ZNF384, NCR3, VPREB3, KLHDC8B, GGCT, DDX47, NOP14, SLC13A4, PPFIBP1, PTPN13, EDNRB, HBD, GNG11, MLST8, ING1, WDPCP, ZNF66, NSG1, ZBED1, DHRSX, NLRP10, THOC3,
VPS33A, FAT4, CENPN, B4GALT4, SLC25A35, GBP1, GPR179, GOLGA8R, GOLGA8O, BOD1L2, CFAP141, NGF, USP6, EPHX4, BAZ1B, DPYD, TCF7L2, PNLIPRP1, NDUFAB1, THOC2, DIAPH1, PINK1, CHRNA6, TRIM64B, PEF1,
PBK, FUS, ENDOU, RPL38, GNL2, OR11H12, INSL3, MAML1, MYCN, SMIM33, NEB, RPS28, NDUFA7, GOLGA8G, BBX, CASS4, TMEM260, ZSCAN5A, F5, P2RX1, OR12D3, TCTA, SPTSSA, RGS22, CXXC4,
RASAL2, RBM4B, HLA-DOA, PIWIL1, IL13RA1, FGF13, RPS10, RGS21, SYNPR, RPS10-NUDT3, ABCE1, RASGRF1, OBI1, TREX2, SUCLG2, NMT1, EDEM2, ZNF724, PRAMEF13, TNKS2, SMIM12, OR5M8, IFNA2, DUSP3, MINAR1,
DLGAP5, KATNBL1, PRSS3, MPP3, SPPL2A, FGF1, TAF1, RBM8A, CYP4F11, SLCO4C1, TCF23, BGN, ARHGAP20, FZD9, SECISBP2, SGCB, MAP2K6, FOXQ1, CDK7, CNTFR, YBX1, CHI3L2, SEC22A, CENPH, GMNN,
RBM6, HSFX2, AGXT2, RNF148, ZNF492, SLC25A13, ERVFRD-1, PABPC5, DLK2, CDH20, RRH, LIG4, AGO3, KRT40, RPS3A, CSNK1E, PCDHA3, ABHD13, CSAG2, TBC1D31, TREH, DAND5, NCOR1, PRICKLE1, ACTL6B,
OR4L1, CYSLTR1, KLHL4, MPV17, PCYT1B, ZNF212, ZFYVE16, SPACA5, SYCE2, DRAXIN, LRCOL1, IRX6, S100A7, NR2C1, PNMA5, OGFR, MAPK6, KRTAP19-5, TSPAN18, ARHGEF12, SNRPF, CALHM3, GOLGA6A, PRAMEF11, INSR,
PRKG1, ATL1, TRAT1, NVL, EOLA1, OTULIN-DT, LAMB3, HOOK3, TP53INP1, CDC73, RLN2, SNAP25, LCE1B, FASTKD1, DEFA1B, DEFA3, DEFA1, BPIFB4, BDH1, CANT1, GJA1, OR6K2, LIFR, IL18RAP, TAAR5,
CCL23, COL11A1, IGDCC4, CIB2, VCL, ZBTB38, PRAMEF4, OR4S2, EEF2, IDH3A, FAR2, HADH, IQCN, EPHA5, FBXO40, SLC7A9, COL25A1, RNF2, ZNF791, MREG, CELF3, ARHGEF7, PIP5KL1, MTMR3, PHF14,
PRRC2C, KLK13, OR5D18, IL20RB, SDSL, MVK, PCDHB11, PRRG1, METAP2, GTF2I, IFRD1, TRIM23, MMP12, OR2S2, MAGEB16, GOLGA3, LRP12, SPATC1, STPG4, ETDB, SLC36A1, ANKDD1B, CNTD1, PTGR1, CLEC4E,
HTR1F, GH1, TMEM210, OR5M10, COA3, SEMA6D, ENPP1, CAMK1, ZNF280D, COL6A6, TBCE, LEUTX, BSCL2, UFM1, TNK2, PLIN4, DLC1, GARS1, SCYGR10, TRIM8, CBX7, CBR4, POLR1B, CDC45, GGT6,
TECR, ATP5MC3, RIBC2, ZDHHC22, MAU2, GSAP, PLGLB2, AGBL2, SUGP1, CENPO, INTS2, ANKK1, SMC1B, PRL, NOTO, GGNBP2, CPNE1, PTRHD1, SMIM26, IGLL1, PPIA, TNN, CALCRL, FBXO38, P2RX7,
KRTAP9-6, IL23A, CENPQ, PRSS16, STIL, MMUT, DMAC2L, SAMD4A, LDLRAD2, TMED3, JPH2, ARL6IP1, IDNK, SLC22A7, COL19A1, ING5, DTYMK, LCE3B, SND1, VPS35L, TBC1D3I, ZNF493, SSR3, SEBOX, ZNF765,
KRTAP5-2, SRL, ZNF197, OR8U3, SPHKAP, MIA3, SUN2, ZNF710, OR5K1, UGT1A6, TFPT, CCDC169-SOHLH2, SH3D19, DNAL4, PLPPR2, BHMT, CYTH4, TMEM31, GPR119, XG, TSLP, TGM6, OR5I1, TFB1M, ANGPT1,
PCOLCE, RNF20, FKBP2, H2AJ, CPA5, CTNNA1, DPEP3, NATD1, XPA, TMEM198, LRRC52, OR1A1, GLYR1, AP1AR, ADD3, GBA1, GOLGA6L6, SLC25A34, MANBAL, GCSAML, NSFL1C, SLC25A22, TMEM222, OR1L8, RDH12,
CXXC5, SDHAF4, MAGEB2, GOLGA6L1, GYG2, KCND3, DPP8, LNPK, MYDGF, CTSH, PDHX, VTI1A, TEKT5, DNAH14, ZNF486, NXT2, SLC9C1, EGFL7, ABCC2, PSME4, SAMD12, GTF2E1, ACYP2, PECR, TM4SF19,
SALL4, KRT5, CCDC88B, CHRFAM7A, TPH1, MICA, MAP3K4, MPZ, RAB17, RXFP1, SORT1, KLF17, DTX4, TIMM10, NR0B2, TRMT11, OR2B8, ABLIM1, ULK2, SPATS2L, ALG9, SLC27A4, POTEI, TECTB, UTP6,
HMGN5, UBE2W, TXNDC8, N4BP2, SF3A3, COG6, SNRPD2, CDHR3, FOXP3, NKPD1, MS4A10, OR14I1, RBM39, PRAMEF8, SMIM7, ARRDC3, GNAT2, ATXN7L1, TFF3, SEMA4G, MPIG6B, OR1S2, PSMB9, MARCO, SIGLEC16,
MKNK1, MOB3C, XRRA1, HSD17B8, GAR1, BPIFB1, FNDC1, KRT3, FCN1, ARMCX5, EIF3D, TMEM8B, UGGT2, MINK1, ADGRE1, CFHR5, PIGW, RALGPS2, PCDHA8, DDX17, STX1A, SPCS2, TAF11L14, TMEM238L, STRIT1,
DKK1, SLC25A31, AGAP5, AQP12B, FBXO45, POLR3K, PSMD7, ACAD11, WDR53, STAP2, SLC10A2, ITPRIPL2, COX17, SNRNP25, GPLD1, IFT172, CCPG1, LILRA1, DENND3, SLC35A3, USP45, RSBN1L, ACTMAP, PIERCE2, CKS1B,
HOXA10, SERPINB7, PTPN23, KDM4E, CPE, HOXA10-HOXA9, APOL1, CD84, TET1, BSDC1, ITIH6, METTL23, PNISR, REPS1, SACK1A, ZNF705G, IFNGR1, CEP170B, CLDN15, TASOR2, NOCT, REX1BD, MARCHF10, CT47C1, GJB6,
PFN2, ADGRD1, ABCB4, OR2M7, SYNE2, KRT4, CCDC6, KIF26A, NAT16, TGM5, ASGR2, SLC3A2, KATNAL2, GNL3, BBIP1, ERI3, ARID4B, CARM1, EVI2B, TMPPE, TAAR2, P2RX4, IMMP2L, PHF8, OR1E1,
TRAPPC11, NACA2, TFAP2B, GLB1, SPAG11B, CEP76, TSC1, OLFML2A, OR5M11, ZNF691, MDFIC, IMP4, RWDD4, LCE1E, ZACN, GAS2, ZNF575, FANCF, SLC12A5, HNF1A, ST6GALNAC5, PGAP6, SMIM29, ITGB5, QDPR,
OR8H2, OR51F1, ZBTB1, UBOX5, PMS1, RNASE7, DPYSL5, PIKFYVE, VAMP1, KDM6A, ZBTB43, IFT20, KL, STK39, HOXC10, GBP5, EPRS1, PIMREG, RIMOC1, ZNG1E, SPEGNB, RAD9B, VPS13D, KLK10, JAKMIP2,
QSOX2, ZNF654, ZNF484, FAM110D, OR5AR1, OR2W1, FYRD1, TNFSF15, SLU7, TMEM26, PTTG1, CSF3, MRPS30, CSGALNACT1, GIMAP1-GIMAP5, KLF18, MSMB, OR8B3, DAPK2, POF1B, DHX8, OCRL, PHOSPHO2, FUNDC1, POTEB,
KLHL23, MBTPS1, BSX, SIGLEC7, NUDT1, NAPSA, DNAJC4, RPS13, AGA, IDO1, DPP10, TACR1, ATP5ME, MRM2, CDK2AP2, F13B, PRR30, FAM135A, TM2D3, BLID, ADGRF1, GREB1L, R3HDM2, PCDHGA12, PRPS2,
ADAT2, SUSD6, GCC2, SLC2A11, SLC9C2, CORO1B, ADTRP, SOX11, BLOC1S4, SYCP2L, AACS, LHCGR, ZNF91, PEX3, CKB, BLNK, DIPK2B, TRIM51G, LIAT1, EFCAB13, MRPL13, CR1L, CST9, CTLA4, UGT3A1,
PARG, POTEC, PTBP2, COX14, SLC37A3, BCHE, FABP6, MED12, RUNDC3B, LMAN1, IFNA7, SIX6, P2RY2, ATP13A4, LRIT3, RERE, HSDL2, HAL, PHTF1, SYT12, LAMA4, MCHR1, RXYLT1, HLA-DMB, ERVV-1,
TMEM242, DNAJC17, HSPB2, ICA1L, ESD, TRIM40, NOTUM, BIRC3, MAGEA8, CD276, GJA4, FRMD7, BPIFA2, HINT1, DDTL, ABCC10, BMP10, SEMA4C, BEX3, KRT34, RIMKLA, DPH1, AQP11, RCE1, SNURF,
TMED6, AKAP11, TBC1D21, SCN3A, FES, OTOGL, FAM114A2, KCTD6, WFDC12, IDH3G, STAP1, GYS2, RASSF4, MROH2B, MFAP3, MED11, HIF1A, PZP, DCAF4L1, FGL2, LRRTM4, SLC26A8, MAGEB18, FMNL1, LCA5,
CREBRF, PMP22, ATP4B, VASP, PEA15, SRRD, IL24, BPNT1, CFAP44, MS4A1, GAL3ST1, CYP2B6, SH2D3C, STRADB, UROD, STK31, ZNF615, SSTR4, ZNF589, SULT4A1, ANLN, IFNA13, HPS4, EIF4E, FKBP11,
PAGE4, CCAR1, EVA1A, IL22, PAMR1, MT1B, SLC28A1, PSMA7, DDX56, WAC, LDHC, PRAMEF26, ARHGEF10L, GABRA3, TLX2, PKD1L3, TRIM61, MTMR9, GDF15, ARHGEF38, RSL24D1, PPM1D, DNAAF4, FAM90A23, FAM90A7,
FAM90A11, FAM90A22, ARTN, PI3, FATE1, CLIC5, ZNF473, CGGBP1, LONP2, DNAJB5, TAS2R42, CENPK, IFT122, NMU, TCAIM, ABI3BP, PPWD1, CXCL5, SLC16A13, PIGS, STAC, NXPE4, C1QTNF4, ADPRH, SCAMP2,
UBE4B, USP7, MINDY4, CPEB1, ALPP, SPINK9, NMT2, DUOX2, NFS1, DUOXA2, HOMEZ, AMIGO3, CYP4A22, LGALS3, SPNS1, KANTR, NANOS3, CCM2L, CDH5, FGD4, KLRC2, MPPED2, ZNF350, TRPC7, H2BC13,
DRD1, AMIGO2, ZBED5, C2CD2L, SEC16B, NFE2, ERAP2, SURF4, COPZ1, OR2AG2, NCF1, CARD10, ABCC3, CISD1, TM6SF1, DTHD1, OR8D2, MRPL37, ZNF609, OR10H5, TENT2, RTL9, CCDC196, OR52P1, DEFB109B,
ELP5, NOTCH2, USP17L3, LRRC15, SRCAP, KRTAP19-7, PRKACG, MCF2, OR56B1, EPN2, ANXA7, DHRS2, PFKFB2, CDRT15, DNAAF5, SAXO6, KCNIP1, CD74, LRPPRC, ZDHHC7, OBP2B, GINS2, CLDN19, ZNF76, CIMAP3,
REG1B, OR4D6, HNMT, MUC17, ATAD1, CYP1A1, OR10J5, SLC40A1, PLA2G4F, OR4D10, ZNF737, TRPM2, HYOU1, NUP62CL, KRTAP13-2, RPP21, MDH1B, EDEM3, TERT, NPM1, ST8SIA3, PEX5, PIK3CG, FRMD4A, FASTKD2,
FOXN4, DNAAF6, POFUT4, PDHA2, NADK2, PPIAL4A, ENTPD7, CLDN25, PPIAL4C, OR8H1, RASGEF1B, FRMPD4, MACC1, MMP26, C1S, EIF4G3, ASB14, OR4K5, DMAP1, SLC26A9, SLFN13, FAM32A, ZNF322, HINT3, USP48,
LEAP2, SLC2A9, H2BC12L, FAM90A12, CFP, PSMB1, FTL, NYX, IFNA21, OXA1L, POLR3D, FHDC1, CXCR1, NSUN5, CAV3, RAPGEF4, GLMN, DNAH6, NUDT10, HERPUD2, CA4, PGAM4, FA2H, DAO, ST3GAL5,
TRIOBP, FAM228A, PAPOLB, SELENOI, DAG1, PCDH20, SIPA1L2, CHCHD5, CHST13, TSLIG3A, CLYBL, ZFPM2, CDHR5, BTNL2, TUBB, KLHDC9, TFG, TRIM21, EPN3, LRIG3, TSNAX, ZNF878, KIAA2012, CCT6B, UCN3,
SIGLEC9, CES5A, ZMAT5, TAS2R39, PCDHB15, HCN3, LAP3, PACSIN1, PNPLA6, UNC80, TMPRSS7, CEACAM6, CAPN3, ZNF79, IRAG1, CRIPTO3, KRTAP11-1, TSPY2, LRRC37A3, AFF3, HTATIP2, CYP4F22, RCOR2, CYP2C18, UBL5,
KRTAP19-8, KIR3DL3, PLEKHS1, RALY, TAS2R43, IDH3B, GABARAP, FBXL12, TAS2R19, FAM216B, SYNGR3, FAM184A, RNF103-CHMP3, IFNA5, ELF5, HINT2, GMPR, HRNR, IFNA16, AMMECR1, SWSAP1, EVX1, NUDT16, TSKU, MRPL39,
ANKRD37, IGHMBP2, SPACA5B, VPS35, DNAH7, HIC1, GEN1, PPRC1, CCDC138, MRPL21, STX7, PCDH7, NAGA, OR10A4, MED20, FNBP4, KIRREL2, SLC25A15, MAGEB6, OR6C2, OR2J1, S1PR3, TMEM41A, ORC6, MRPL35,
AIMP1, ZNF445, USP42, PDE4D, GNG5B, OBSCN, BCL2L11, SPANXN4, DEK, PSMA3, ZPLD1, TCN1, DCAF11, OSBPL10, DENND6A, CAP1, DDR2, PTGFRN, ST3GAL2, CEBPZOS, SLC1A1, ZNF222, GPR35, DIP2A, YIPF5,
MELTF, TPI1, VWA7, COX7B2, URAD, VNN1, GRK7, OMG, ZNF677, NUTM2B, NUTM2A, BLVRB, GLTPD2, TNFRSF10C, INPP5J, NLRP1, ST8SIA4, DGKA, SPON2, GLRA2, TGFBR1, DUXB, ARID3C, GCLC, MTRF1L,
ZNF98, TAB2, MYH16, PM20D2, IQCF5, RCAN2, EMSY, PABIR3, ITGA2B, ITCH, UNC5C, CFAP126, VWF, HTR1B, SCUBE3, MAML2, FSHR, GDAP2, CCDC54, CMTM2, RNF223, KRTAP9-2, PGM2L1, FAM110B, STX6,
TRPC6, LCE1F, LILRA2, FFAR2, ZNF177, NKX2-3, ESM1, LRIT2, DGUOK, TMT1A, TIAL1, AIF1, CRHBP, CFAP69, ZNF33B, QNG1, SRRM1, IL17REL, EPDR1, PAFAH1B3, EIF3F, TMEM213, LOXL1, RHOJ, LZTFL1,
SWI5, DCUN1D1, RUNDC3A, PCDHB9, CRBN, CROCC, ADO, OR5B12, UBAP2, GAST, GDF10, TBX5, THOC1, RNF183, FAM13B, APH1A, SYSRN, LRRN4, SLC25A32, CALR, AGMO, KLC3, HLA-DQA1, PHLPP1, TLL1,
CEACAM16, FSTL5, GPNMB, NPS, FAM110A, TRIM42, PIGX, SNRPN, SSBP1, ZFP1, SLC22A1, HSPA12B, ELOVL7, STYXL2, MTRFR, ERLN, OR2I1, SFSWAP, LRRC49, ZP4, CSAD, DMBT1, ACSM4, TTC8, COQ3,
ACTR6, ZNF184, SMIM10L2B, OR6C65, ZNF740, TBX21, GGT5, HAP1, TRIP13, ADORA2B, CMKLR1, GK5, ANGPTL8, DORIP1, INPP4A, WNT10B, NKIRAS2, LACRT, CRTAC1, SYN1, SCGB1A1, DYNC2H1, FKTN, NRAS, OR1A2,
KIAA1586, VWA5B1, DNAJC8, SNIP1, CLDN24, TMEM178A, HSPA4, TMPRSS6, CWF19L1, ACP7, ELP3, LRRC1, LLPH, SERP2, MRLN, TAS2R41, SDC2, B3GNT7, OR6A2, LEFTY1, ARSJ, ATG9B, NPPC, HABP2, ISCA1,
RLBP1, POLR2E, IAPP, CNOT2, YARS2, HSH2D, RASD2, TAFA1, MINDY4B, FCHSD1, C8A, COPS3, SC5D, TDRD15, UGT2B10, MALT1, HSPB7, SLFN12L, IGSF11, SLC51B, NDUFAF5, DEFB129, SPINT2, DHRS1, KDM5D,
NOP9, S100A5, LRTOMT, HAVCR2, ATP13A5, PTPRU, ITK, HSP90AB1, SAMD11, STON1-GTF2A1L, MAGIX, OR6N2, TEX55, NEIL2, S100A11, ATP6V0A1, ACSM6, DNAJC25, ATXN1L, ZNF215, ICAM4, UPP1, FRG2B, MLF2, NT5M,
DNAJC25-GNG10, GCC1, NEU3, XKR8, FCGBP, OR10A6, PPFIA2, CD163, SPINK5, FRG2, RUNX2, CLDN20, AMY1A, FAM90A10, FAM90A19, CYP8B1, FNIP1, CHRM1, ITPKC, LIMK2, SYNRG, CCNC, RNF141, MAST2, ATAD3B,
CXCL8, RIMBP2, PRSS48, LCE1D, HECA, DNAJC9, CEP83, OPN1MW3, KRTAP2-3, SRD5A2, COPS7A, CHIA, AP3S2, ADAMTS12, MAGOHB, ZNF804B, CD1E, LIPN, AKAP4, EOGT, ABCA9, NBPF12, FTHL17, GOLGA8T, GOLGA8Q,
GOLGA8N, GOLGA8H, GOLGA8J, CDIPT, SMIM15, UBE2R2, TEX10, RNASE12, DSN1, FEZF1, RASGEF1A, AGBL5, ANGPTL7, CRYGN, EP300, MED18, NOL6, KRT28, FBXL8, RACGAP1, NR1H4, OR6C70, ZNF19, TMCO2, RECQL4,
SAA4, ZNF689, VSIG2, TMEM106A, PABIR2, NKAIN4, UVSSA, DSE, RANBP3L, LCN2, CDHR4, KRTAP20-3, OR14K1, IL33, MYL1, RNF135, ZNF695, KRTAP21-1, SPSB4, ARFGAP1, POLR2H, TTK, PAPOLA, PNLIPRP2, CLDN12,
ATP5MG, TEPSIN, NDUFAF8, H2AB2, TMEM37, DDX25, GRK4, FRZB, IFNE, NEUROD2, FMN1, SOX10, TM4SF1, GNAI3, NUB1, VPS72, TCIM, CATSPERH, HACL2, KRABD4, MGA, DNAJC18, AHDC1, RHOD, OR5A2,
ETV4, FGFR4, SSTR1, RCOR3, PRKAG3, PPP2R5C, ZSWIM1, ARF6, C1QTNF8, FBXO27, CAPN6, NUP42, PCDHA11, PROK1, HHLA2, PNN, GPR42, OR8K1, LYPD6, SUMF2, GRPR, RAET1E, RBMX2, IL2, PRR23E
